negative regulation of type II interferon-mediated signaling pathway
Mus musculus, Gene Ontology annotations

Any process that decreases the rate, frequency or extent of an interferon-gamma-mediated signaling pathway.

Identifier: GO:0060336
Synonyms: negative regulation of immune interferon-mediated signaling pathway; negative regulation of interferon-gamma-mediated signalling pathway
Parent terms: is a negative regulation of cytokine-mediated signaling pathway; is a negative regulation of response to type II interferon; is a regulation of type II interferon-mediated signaling pathway
Regulates: negatively regulates type II interferon-mediated signaling pathway
Aspect: biological process
Evidence codes: IBA biological aspect of ancestor; IEA electronic annotation; IMP mutant phenotype; ISO sequence orthology; ISS sequence or structural similarity

Genes annotated directly (6):
- Ptpn2 (protein tyrosine phosphatase, non-receptor type 2): involved in, IMP PMID:12138178; ISS; ISO
- Pparg (peroxisome proliferator activated receptor gamma): involved in, ISO
- Dnaja3 (DnaJ heat shock protein family (Hsp40) member A3): involved in, ISO
- Arg1 (arginase, liver): involved in, IEA; ISO
- Otop1 (otopetrin 1): involved in, IMP PMID:24379350
- Parp14 (poly (ADP-ribose) polymerase family, member 14): involved in, IMP PMID:27796300; IBA; IEA; ISO
